# apical plasma membrane

Organism: Sus scrofa
Source: Gene Ontology annotations
Aspect: cellular component
Evidence codes: EXP inferred from experiment; IBA biological aspect of ancestor; IDA direct assay; IEA electronic annotation; ISS sequence or structural similarity

The region of the plasma membrane located at the apical end of the cell.

Genes annotated directly (14):
- AKR1A1 (aldo-keto reductase family 1 member A1): located in, IEA; ISS | part of, ISS
- AMN (amnion associated transmembrane protein): is active in, IBA | located in, ISS; IEA
- AQP5 (aquaporin 5): is active in, IBA | located in, ISS; IEA
- CNTFR (ciliary neurotrophic factor receptor): part of, IEA
- CTSK (cathepsin K): located in, EXP PMID:11082042; IEA
- GJA1 (gap junction protein alpha 1): located in, IDA (part of multinucleated giant cell) PMID:22470101; IDA (part of epithelial cell of thyroid gland) PMID:7593302; IEA; ISS
- GP2 (glycoprotein 2): is active in, IBA | located in, IEA | part of, IEA
- KCNQ1 (potassium voltage-gated channel subfamily Q member 1): is active in, IEA | located in, ISS; IEA
- OSMR (oncostatin M receptor): part of, IEA
- SCARB1 (scavenger receptor class B member 1): located in, IDA (part of brain endothelium) PMID:15140193; IDA (part of endothelial blood brain barrier) PMID:16530456
- SLC31A1 (solute carrier family 31 member 1): is active in, IBA | located in, IDA PMID:20699218; IEA
- SLC5A1 (solute carrier family 5 member 1): is active in, IBA | located in, ISS; IEA
- SLC5A6 (solute carrier family 5 member 6): located in, IDA (part of brain microvascular endothelial cell; part of endothelial blood brain barrier) PMID:25809983; IEA
- TRPV4 (transient receptor potential cation channel subfamily V member 4): located in, IDA (part of choroid plexus epithelial cell) PMID:25681460

Genes annotated directly: is active in, IBA | located in, IEA (35):
A0A286ZZS9, A0A287AE00, A0A900QS94, ABCB11, ABCC2, ABCG5, AQP2, ATP6V1B2, F1SG22, I3LV60, MUC1, PARD6B, PDPN, PLLP, PODXL, RAPGEF6, SHROOM4, SLC12A2, SLC12A3, SLC15A2, SLC17A2, SLC17A3, SLC17A4, SLC23A1, SLC23A2,
SLC2A1, SLC34A1, SLC34A2, SLC34A3, SLC4A7, SLC6A20, SLCO2B1, TCIRG1, TRPM6, UMOD

Genes annotated directly: located in, IEA (179):
A0A287AXL4, ABCC1, ABCC11, ABCC5, ABCG8, ACE2, ADAM17, ADCY8, ADRB2, AGER, AMOTL1, AMOTL2, ANXA13, AQP8, ASIC5, ATP12A, ATP1A1, ATP1B2, ATP1B3, ATP2B2, ATP6V0A4, ATP6V0D2, ATP6V1A, ATP8B1, C1QTNF5,
CA4, CBLIF, CD44, CDC50A, CDH2, CDHR2, CDHR5, CHRNA7, CIB1, CLDN1, CLDN25, CPO, CRB1, CRB2, DLG1, DLL1, DPEP1, DPEP2, DPEP3, DPP4, DRAM2, DSTYK, DUOXA1, DUOXA2, ECRG4,
EMP2, ENPEP, ENPP3, ERBB2, ERBB3, EZR, F2RL2, FN1, FZD3, FZD6, GABRP, HIP1R, HYAL2, IGSF5, IQGAP1, ITGB3, ITPK1, JAG1, KCNE2, KCNK1, LHFPL5, LOC100152536, LOC100153359, LOC100156775, LOC100511343,
LOC100517850, LOC100518860, LOC100522735, LOC100625897, LOC100738425, LOC102159834, LOC102167784, LOC106505329, LOC110255845, LOC414756, MGAM, MLC1, MPDZ, MPP3, MSN, MYO1A, MYO7A, NAALADL1, NOTCH1, OTOA, OTOG, P2RX2, PALS1, PATJ, PDZK1IP1,
PFKM, PKHD1, PLB1, PLD1, PRKCI, PRKG2, PTPRH, PTPRO, PTPRQ, RAB17, RAPGEF2, RIPOR2, SCNN1A, SI, SLC13A2, SLC14A2, SLC16A2, SLC16A3, SLC16A8, SLC20A2, SLC22A11, SLC22A12, SLC22A13, SLC22A3, SLC22A4,
SLC22A5, SLC26A11, SLC26A2, SLC26A6, SLC26A7, SLC26A9, SLC29A2, SLC29A3, SLC29A4, SLC2A2, SLC2A5, SLC2A7, SLC2A9, SLC39A10, SLC39A14, SLC39A4, SLC39A8, SLC43A1, SLC46A1, SLC4A10, SLC4A11, SLC4A2, SLC4A8, SLC5A12, SLC5A2,
SLC5A3, SLC5A8, SLC5A9, SLC67A1, SLC6A19, SLC6A6, SLC6A8, SLC7A8, SLC7A9, SLC9A1, SLC9A2, SLC9A3, SLC9A4, SLC9B2, SORBS2, SPTBN2, STK26, STXBP2, STXBP3, TEK, TF, TLR9, TMEM174, TNIK, TRPV5,
UPK1A, UPK1B, VANGL2, ZMYND10

Genes annotated directly: is active in, IBA (35):
- ABCB1 (ATP-binding cassette, sub-family B (MDR/TAP), member 1)
- ABCB5 (ATP binding cassette subfamily B member 5)
- BST2 (bone marrow stromal cell antigen 2)
- CMTM8 (CKLF like MARVEL transmembrane domain containing 8)
- HAX1 (HCLS1 associated protein X-1)
- KIAA1614 (KIAA1614)
- KNCN (kinocilin)
- LOC100521688 (MARVEL domain-containing protein 1)
- LOC100524773
- LOC100738720 (myelin and lymphocyte protein)
- MAL (mal, T cell differentiation protein)
- MALL (mal, T cell differentiation protein like)
- MIP (major intrinsic protein of lens fiber)
- OCEL1 (occludin/ELL domain containing 1)
- PARD3 (par-3 family cell polarity regulator)
- PARD3B (par-3 family cell polarity regulator beta)
- PARD6A (par-6 family cell polarity regulator alpha)
- PARD6G (par-6 family cell polarity regulator gamma)
- PDZK1 (PDZ domain containing 1)
- PROM1 (prominin 1)
- PROM2 (prominin 2)
- RAB27A (RAB27A, member RAS oncogene family)
- RAB27B (RAB27B, member RAS oncogene family)
- SHROOM1 (shroom family member 1)
- SHROOM2 (shroom family member 2)
- SLC10A2 (solute carrier family 10 member 2)
- SLC12A1 (solute carrier family 12 member 1)
- SLC12A5 (solute carrier family 12 member 5)
- SLC12A7 (solute carrier family 12 member 7)
- SLC12A8 (solute carrier family 12 member 8)
- SLC12A9 (solute carrier family 12 member 9)
- SLC17A5 (solute carrier family 17 member 5)
- SLC19A1 (solute carrier family 19 member 1)
- SLC2A13 (solute carrier family 2 member 13)
- TMEM235 (transmembrane protein 235)

Genes annotated directly: located in, IEA; ISS (13):
- LOC100521743 (cubilin-like)
- DUOX2 (dual oxidase 2)
- SLC22A1 (solute carrier family 22 member 1)
- LRP2 (LDL receptor related protein 2)
- SLC22A2 (solute carrier family 22 member 2)
- ANXA1 (annexin A1)
- AQP1 (aquaporin 1)
- SLC5A10 (solute carrier family 5 member 10)
- SLC5A11 (solute carrier family 5 member 11)
- ATP4A (ATPase H+/K+ transporting subunit alpha)
- KCNE1 (potassium voltage-gated channel subfamily E regulatory subunit 1)
- DUOX1 (dual oxidase 1)
- SLC28A1 (solute carrier family 28 member 1)

Genes annotated directly: is active in, IBA | located in, IEA; ISS (4):
ABCG2A, CFTR, PLET1, RHCG

Genes annotated directly: is active in, IEA | located in, IEA (5):
SCNN1G, SLC1A1, SLC3A1, ADGRG2, SCNN1B

Genes annotated directly: is active in, IEA (6):
- SLC7A13 (solute carrier family 7 member 13)
- IL10RA (interleukin 10 receptor subunit alpha)
- LRRC15 (leucine rich repeat containing 15)
- CRB3 (crumbs cell polarity complex component 3)
- NEDD4L (NEDD4 like E3 ubiquitin protein ligase)
- SLC24A4 (solute carrier family 24 member 4)

Genes annotated directly: located in, ISS; IEA (8):
- CTSB (cathepsin B)
- ATP4B (ATPase H+/K+ transporting subunit beta)
- SLC22A7 (solute carrier family 22 member 7)
- SLC44A4 (solute carrier family 44 member 4)
- CTSV (cathepsin V)
- FXYD1 (FXYD domain containing ion transport regulator 1)
- ATP1B1 (ATPase Na+/K+ transporting subunit beta 1)
- PLPP1 (phospholipid phosphatase 1)

Further genes annotated to more specific terms (12):
UPK2, SLC28A3, CLTRN, DRD5, GNA12, GNA13, SLC27A4, C2CD2L, PLD2, SLC75A1, LIMA1, LOC100625807

Identifier: GO:0016324
Parent terms: is a plasma membrane region; part of apical part of cell
Child terms with annotated genes: brush border membrane (27); intracellular canaliculus (1); external side of apical plasma membrane (2); cytoplasmic side of apical plasma membrane (1); apical plasma membrane urothelial plaque (3)
